hsa-miR-3661
Homo sapiens, Harmonizome dataset TargetScan Predicted Conserved microRNA Targets

Link: http://www.targetscan.org/cgi-bin/targetscan/vert_70/targetscan.cgi?mirg=hsa-miR-3661
Set type: microRNA
Association: target gene-microRNA associations predicted using conserved miRNA seed sequences
Measurement: association by computational motif search

Genes (176):
KCNJ10, NCBP2, PCGF5, NRSN2, KIAA1143, REXO2, APPBP2, GIMAP6, THAP6, ANKRD27, VOPP1, ZNF292, OPTC, PAK6, ZBTB35, SOFU1, RUNX1T1, KCTD15, ZNF526, HLA-DPA1, AMBRA1, SHANK3, PRAF2, LPAR4, EPAS1,
TGFB3, IGDCC4, SHC3, ASH1L, PLPPR5, HRH1, P2RY2, TRIM44, PLPPR2, RASD2, SCAMP5, CDR2L, MYO1D, GPBP1, STK40, CD5, NFYB, RAB11A, PPP1R14C, PTGDR, PJA2, ACSS2, SAR1B, PCGF3, HIPK2,
LEPR, SPOPL, CACNG2, ZBTB4, CEP57, DOCK3, SLC11A1, EARS2, MAT2A, HSPA12A, UBE2W, RAP1B, VPS37C, NOVA2, SLF2, CARNS1, CUL3, FOXA2, SMARCD1, NLRC5, AIRIM, KCNIP2, MBD6, HCN4, FAM131B,
ARK2C, CADM4, CCDC9B, TBC1D22B, DMTN, CPLX2, EPN2, HTR4, PWWP2A, CBX7, CXCR5, CNNM1, PCARE, SEMA5B, MAP2K4, SPOCK1, PTPRT, SH3TC2, CAMK1G, UTP25, PARVA, YPEL2, NCAN, ANKRD13A, TIMP2,
ADCY6, SH3BGRL2, PCDH1, STAT5B, TCF7, ATP1B4, MAFB, IGDCC3, HIC2, EHMT1, SENP5, SNX1, ESRRB, CAPS, RAD51, PHTF2, ZFHX4, ADARB1, ZFHX3, SEC14L2, DBT, ELK1, GNS, FOXJ1, SMARCAD1,
PRRT1, KREMEN1, ALG6, UBIAD1, AIDA, SCRT2, KPNA4, TLDC2, SMARCA4, PFKFB2, POLR3G, CLUH, FAM53B, GPX6, OPRL1, GSK3B, WSCD2, NCOA1, EREG, GRINA, SPNS2, ASB7, DHCR24, FRS2, LMTK2,
LIN28A, NCDN, ABHD4, GPD1, TMEM178B, PSD2, POU2F1, GDF11, LHFPL4, KLF12, LGALS8, ZFYVE1, SHANK2, PHACTR2, CACNA1C, DDHD1, MBNL1, RUNX1, VAPA, KIF3B, IGF1R, NAV1, AMMECR1, MBNL3, SV2B,
KIF1A
